neural fold elevation formation (GO:0021502)
Rattus norvegicus, miEAA, GO Annotations indirect mature

microRNAs (3):
- rno-miR-206-3p
- rno-miR-30b-5p
- rno-miR-433-3p
